protein-succinyllysine desuccinylase activity
Macaca mulatta, Gene Ontology annotations

Catalysis of the reaction: N(6)-succinyl-L-lysyl-[protein] + NAD+ + H2O = 2''-O-succinyl-ADP-D-ribose + nicotinamide + L-lysyl-[protein].

Identifier: GO:0036055
Synonyms: peptidyl-succinyllysine desuccinylase activity
Parent terms: is a NAD-dependent protein lysine deacylase activity
Aspect: molecular function
Evidence codes: IBA biological aspect of ancestor; IEA electronic annotation; ISS sequence or structural similarity

Genes annotated directly (2):
- SIRT5 (sirtuin 5): enables, IEA; IBA; ISS
- SIRT7 (sirtuin 7): enables, IBA; IEA
